Organism: Dictyostelium discoideum
Source: Gene Ontology annotations
Aspect: molecular function
Evidence codes: IBA biological aspect of ancestor

Genes annotated directly (3):
- DDB_G0271962 (hypothetical protein): enables, IBA
- DDB_G0278425 (hypothetical protein): enables, IBA
- DDB_G0281431 (hypothetical protein): enables, IBA

GO term: RNA uridylyltransferase activity
Catalysis of the reaction: UTP + RNA(n) = diphosphate + RNA(n+1).
Identifier: GO:0050265
Synonyms: poly(U) polymerase activity; polynucleotide uridylyltransferase activity; UTP:RNA uridylyltransferase activity
Parent terms: is a uridylyltransferase activity; is a catalytic activity, acting on RNA
